Organism: Homo sapiens
Source: SynGO expert annotations, shown on human orthologs

Genes annotated directly (2):
- NPTX2 (neuronal pentraxin 2): (Intact tissue, Cultured neurons, Over-expression, Antibody, Electron Microscopy, Confocal, IP + WB/MSMS) PMID 10399937
- CYTH2 (cytohesin 2): (Intact tissue, Non-neuronal tissue, Antibody, Western blot, Biochemical fractionation, IP + WB/MSMS, Y2H) PMID 11850456

Synaptic term: extrinsic component of postsynaptic specialization membrane
Identifier: GO:0098892
Parent terms: under postsynaptic specialization membrane
